# xii

Organism: Homo sapiens
Source: Harmonizome dataset GeneRIF Biological Term Annotations
Set type: biological term
Association: gene-biological term associations from literature-supported statements describing functions of genes
Measurement: association by literature curation

Genes (17):
CA12, CA9, CFH, COL12A1, COL14A1, COMP, F11, F12, F8, KLK1, KNG1, MAPK14, MUS81, NPPB, PLA2G12A, PLA2G3, VHL
